Phenotype: locomotion variant (part 2 of 3)
Species: Caenorhabditis elegans
Database: WormBase phenotype annotations
Description: Animals exhibit deviations in self-propelled movement on a solid medium compared to control animals.
Identifier: WBPhenotype:0000643
Parent terms: is a movement variant
Child terms with annotated genes: activity level variant (773); forward locomotion variant (258); burrowing abnormal (14); locomotor coordination variant (546)
Further genes annotated only to more specific terms: 536

Genes whose perturbation gives this phenotype, continued:
- C06G1.t1: (RNAi) WBPaper00006395
- his-4: (RNAi) WBPaper00006395
- aakg-5: (RNAi) WBPaper00006395
- ptr-2: (RNAi) WBPaper00026841
- F31C3.6: (RNAi) WBPaper00004402
- eef-1A.2: (RNAi) WBPaper00006395
- csq-1: (RNAi) WBPaper00004468
- F57B9.3 (RNA helicase): (RNAi) WBPaper00006395
- rpl-8: (RNAi) WBPaper00006395
- wrt-6 (Warthog protein 6 N-product): (RNAi) WBPaper00026841
- cel-1: (RNAi) WBPaper00006395
- parn-1: (RNAi) WBPaper00027214
- div-1: (allele) WB:WBVar00145359
- ints-4: (RNAi) WBPaper00004402; (RNAi) WBPaper00006395
- tmed-12: (RNAi) WBPaper00006395
- hrpu-1: (RNAi) WBPaper00006395
- mdt-21: (RNAi) WBPaper00028984
- tct-1: (RNAi) WBPaper00006395
- qid-6: (allele) WBPaper00006110
- cyb-2.1: (RNAi) WBPaper00006395
- spd-2: (allele) WBPaper00003120
- rsp-4: (RNAi) WBPaper00005960
- unc-53: (allele) WBPaper00000031; (RNAi) WBPaper00040284
- leo-1: (RNAi) WBPaper00006395
- T14B4.19: (RNAi) WBPaper00040284
- lin-40: (RNAi) WBPaper00006395
- unc-16: (allele) WBPaper00000031; (RNAi) WBPaper00040284
- lin-41 (Protein lin-41): (RNAi) WBPaper00006395
- ace-2: (allele) WBPaper00003620
- nhr-23: (RNAi) WBPaper00004402; (RNAi) WBPaper00006395
- dnbp-1: (RNAi) WBPaper00027214
- ptr-5 (SSD domain-containing protein): (RNAi) WBPaper00026841
- syf-2: (RNAi) WBPaper00006395; (RNAi) WBPaper00029258
- acn-1: (RNAi) WBPaper00005654; (RNAi) WBPaper00006395; (RNAi) WBPaper00006295
- unc-85: (allele) WBPaper00031891
- K12H4.t1: (RNAi) WBPaper00005654; (RNAi) WBPaper00006395
- dop-1: (RNAi) WBPaper00006132
- ZK262.9 (Nanos-type domain-containing protein): (RNAi) WBPaper00006395
- rheb-1: (RNAi) WBPaper00006395
- linc-74 (ncRNA): (RNAi) WBPaper00005654
- gen-1: (RNAi) WBPaper00006395; (RNAi) WBPaper00029258
- ptr-16: (RNAi) WBPaper00026841
- sma-4: (RNAi) WBPaper00028381
- Y77E11A.7: (RNAi) WBPaper00004651; (RNAi) WBPaper00006395
- mag-1 (Protein mago nashi homolog): (RNAi) WBPaper00029258
- hpo-18: (RNAi) WBPaper00029258
- exoc-8: (RNAi) WBPaper00029258
- unc-1: (allele) WBPaper00000031; (allele) WBPaper00002576
- egl-24: (allele) WB:WBVar00089603
- F55A8.7: (allele) WBPaper00005609
- stu-9: (allele) WBPaper00003120
- srd-16: (RNAi) WBPaper00026841
- prp-4: (RNAi) WBPaper00029258
- gas-1: (allele) WBPaper00002037
- ptr-22 (SSD domain-containing protein): (RNAi) WBPaper00026841
- ZC395.4: (RNAi) WBPaper00005654
- lgc-54: (RNAi) WBPaper00006395
- npr-2: (RNAi) WBPaper00006132
- Y71F9AM.7 (ncRNA): (RNAi) WBPaper00006395
- npr-3: (RNAi) WBPaper00006132
- ftr-1: (RNAi) WBPaper00027214
- gmd-2: (RNAi) WBPaper00006395
- unc-89: (RNAi) WBPaper00004402; (RNAi) WBPaper00026635; (RNAi) WBPaper00040284
- cogc-1: (RNAi) WBPaper00006395
- apr-1: (RNAi) WBPaper00004651; (RNAi) WBPaper00004402; (RNAi) WBPaper00004509
- let-526: (RNAi) WBPaper00006395
- Y45F10D.140: (allele) WBPaper00038325
- pash-1: (RNAi) WBPaper00027214
- taf-9: (RNAi) WBPaper00006395
- ceh-13: (RNAi) WBPaper00006395; (RNAi) WBPaper00029258
- egl-35: (allele) WB:WBVar00089680
- F26D10.24: (RNAi) WBPaper00026635; (RNAi) WBPaper00027214; (RNAi) WBPaper00046852
- mltn-3: (RNAi) WBPaper00026635
- mup-4: (RNAi) WBPaper00040284
- smc-3 (Structural maintenance of chromosomes protein 3): (RNAi) WBPaper00006395
- gck-4: (RNAi) WBPaper00005654; (RNAi) WBPaper00006395; (RNAi) WBPaper00029258
- mlt-10 (Molting protein mlt-10): (allele) WBPaper00036066
- col-94: (RNAi) WBPaper00006395
- ima-3: (RNAi) WBPaper00006395
- cdk-12: (RNAi) WBPaper00005654; (RNAi) WBPaper00006395; (RNAi) WBPaper00029258
- eif-2Bdelta: (RNAi) WBPaper00006395
- sluh-7: (RNAi) WBPaper00029258
- mdt-10: (RNAi) WBPaper00005654; (RNAi) WBPaper00029258
- unc-86: (allele) WBPaper00000179; (allele) WBPaper00001105; (RNAi) WBPaper00005654; 1 more
- hlh-13: (RNAi) WBPaper00006395
- smk-1: (RNAi) WBPaper00005654; (RNAi) WBPaper00006395
- dpy-28: (RNAi) WBPaper00005654
- aly-1: (RNAi) WBPaper00005960
- cdk-1: (RNAi) WBPaper00005599
- grd-12: (RNAi) WBPaper00026841
- C46G7.1: (RNAi) WBPaper00006395
- inx-13: (RNAi) WBPaper00006395; (RNAi) WBPaper00029258
- srf-4: (allele) WBPaper00001576
- cct-8: (RNAi) WBPaper00006395
- unc-59 (Septin): (allele) WBPaper00000031; (allele) WB:WBVar00250900; (RNAi) WBPaper00006395; 2 more
- clp-1: (RNAi) WBPaper00046120
- mir-5552: (RNAi) WBPaper00024497
- math-21: (RNAi) WBPaper00005654
- osr-1: (RNAi) WBPaper00006395
- cdc-37: (RNAi) WBPaper00006395
- cox-6C: (RNAi) WBPaper00029258
- acr-2: (allele) WBPaper00035548
- egal-1: (RNAi) WBPaper00006395
- unc-112: (allele) WBPaper00040652; (RNAi) WBPaper00005654; (RNAi) WBPaper00040284
- R08F11.1: (RNAi) WBPaper00006395
- eor-2: (allele) WBPaper00057073
- abc-1: (allele) WBPaper00003120
- adsl-1: (allele) WBPaper00065916; (RNAi) WBPaper00006395; (RNAi) WBPaper00029258
- C46H11.6: (RNAi) WBPaper00006395
- ptc-1: (RNAi) WBPaper00006395
- grdn-1: (RNAi) WBPaper00006395
- snpc-4: (RNAi) WBPaper00026635
- ttc-4: (RNAi) WBPaper00005654; (RNAi) WBPaper00006395
- skr-18: (RNAi) WBPaper00006395
- ain-1: (RNAi) WBPaper00006395
- pqn-92 (Prion-like-(Q/N-rich)-domain-bearing protein): (RNAi) WBPaper00006395
- arx-3: (RNAi) WBPaper00006395
- pag-3 (Zinc finger protein GFI1 homolog pag-3): (allele) WBPaper00005229; (allele) WBPaper00033045
- nhr-25: (RNAi) WBPaper00005654; (RNAi) WBPaper00006395
- pas-5: (RNAi) WBPaper00004402; (RNAi) WBPaper00006395
- dlc-1: (RNAi) WBPaper00006395
- his-31: (RNAi) WBPaper00006395
- lido-11: (RNAi) WBPaper00006395
- gsox-1: (RNAi) WBPaper00006395
- chk-1: (allele) WB:WBVar00249960
- lin-59: (RNAi) WBPaper00006395
- trr-1: (RNAi) WBPaper00005654; (RNAi) WBPaper00006395
- let-711 (CCR4-NOT transcription complex subunit let-711): (RNAi) WBPaper00006395
- rsp-7: (RNAi) WBPaper00006395
- unc-76: (allele) WBPaper00001105
- cdc-48.2: (RNAi) WBPaper00006395
- rol-3: (allele) WBPaper00001474; (RNAi) WBPaper00006395
- B0207.6: (RNAi) WBPaper00006395
- npr-25: (RNAi) WBPaper00006132
- tba-1: (allele) WBPaper00036056
- mesp-1: (RNAi) WBPaper00006395
- abi-1: (RNAi) WBPaper00006395
- C44C1.1: (RNAi) WBPaper00006395
- imp-2: (RNAi) WBPaper00005654; (RNAi) WBPaper00006395; (RNAi) WBPaper00024460
- btbd-10: (RNAi) WBPaper00005654
- vab-7: (allele) WB:WBVar00144111; (RNAi) WBPaper00006395
- zfh-2: (RNAi) WBPaper00006395
- trd-1 (Tetratricopeptide repeat-containing protein trd-1): (RNAi) WBPaper00005654; (RNAi) WBPaper00006395
- unc-77: (allele) WBPaper00000031
- vps-28: (RNAi) WBPaper00004402; (RNAi) WBPaper00006395
- smd-1: (RNAi) WBPaper00027214
- sftb-1: (RNAi) WBPaper00005654; (RNAi) WBPaper00029258
- B0250.7 (DUF4258 domain-containing protein): (RNAi) WBPaper00006395
- ptr-1: (RNAi) WBPaper00026841
- tcer-1: (RNAi) WBPaper00029258
- Y79H2A.3: (RNAi) WBPaper00006395
- dpy-3: (RNAi) WBPaper00005654; (RNAi) WBPaper00006395
- grd-8: (RNAi) WBPaper00026841
- itr-1: (RNAi) WBPaper00040284
- unc-51: (allele) WBPaper00001105; (allele) WBPaper00027335; (RNAi) WBPaper00040284
- pat-9: (RNAi) WBPaper00006395
- cash-1: (RNAi) WBPaper00029258
- eif-2gamma: (RNAi) WBPaper00004402
- gtf-2E2: (RNAi) WBPaper00005654; (RNAi) WBPaper00006395
- C28A5.t2: (RNAi) WBPaper00006395
- tag-343: (RNAi) WBPaper00006395
- plrg-1: (RNAi) WBPaper00029258
- cla-1: (RNAi) WBPaper00024200
- C37H5.5: (RNAi) WBPaper00005599
- myrf-1: (RNAi) WBPaper00004651; (RNAi) WBPaper00005654; (RNAi) WBPaper00006395
- crn-1: (RNAi) WBPaper00006395; (RNAi) WBPaper00024497
- wrt-4 (Warthog protein 4 N-product): (RNAi) WBPaper00026841
- sel-9: (RNAi) WBPaper00005654; (RNAi) WBPaper00006395
- klp-7: (allele) WBPaper00047065
- repo-1: (RNAi) WBPaper00029258
- fax-1: (allele) WBPaper00003941
- cav-1 (Caveolin;Caveolin-1): (RNAi) WBPaper00026635; (RNAi) WBPaper00046120
- alh-7: (RNAi) WBPaper00006395
- his-54: (RNAi) WBPaper00006395
- col-117 (Nematode cuticle collagen N-terminal domain-containing protein): (RNAi) WBPaper00006395
- csnk-1: (RNAi) WBPaper00006395
- etr-1: (RNAi) WBPaper00029258
- col-177: (RNAi) WBPaper00005654
- tin-10: (RNAi) WBPaper00024877
- tag-297: (RNAi) WBPaper00005654; (RNAi) WBPaper00006395
- egl-20 (Protein Wnt): (RNAi) WBPaper00005654; (RNAi) WBPaper00040284
- athp-2: (RNAi) WBPaper00005654
- wts-1: (RNAi) WBPaper00006395
- pqn-59: (RNAi) WBPaper00006395
- ints-7 (Integrator complex subunit 7): (RNAi) WBPaper00005654; (RNAi) WBPaper00006395
- bus-3: (allele) WB:WBVar00144927
- unc-87: (RNAi) WBPaper00006395; (RNAi) WBPaper00026635; (RNAi) WBPaper00040284
- baf-1: (RNAi) WBPaper00024497
- smgl-2: (RNAi) WBPaper00005654; (RNAi) WBPaper00006395
- unc-71 (Disintegrin and metalloproteinase domain-containing protein unc-71): (allele) WBPaper00000031; (allele) WBPaper00005955; (RNAi) WBPaper00006395; 1 more
- aha-1: (RNAi) WBPaper00006395
- ZK262.8: (RNAi) WBPaper00006395
- acy-2: (RNAi) WBPaper00006395
- tlf-1: (RNAi) WBPaper00006395
- hog-1: (RNAi) WBPaper00026841
- unc-5: (allele) WBPaper00000031; (allele) WBPaper00045341; (RNAi) WBPaper00040284
- chtb-1: (RNAi) WBPaper00006395
- taf-1: (RNAi) WBPaper00006395
- gei-13: (RNAi) WBPaper00005654; (RNAi) WBPaper00006395
- elt-2: (RNAi) WBPaper00005654; (RNAi) WBPaper00006395
- F13C5.2: (RNAi) WBPaper00029258
- let-4: (allele) WBPaper00040698; (RNAi) WBPaper00006395
- Y69A2AR.t2: (RNAi) WBPaper00006395
- erl-1: (RNAi) WBPaper00027214
- bud-13: (RNAi) WBPaper00029258
- E03H4.2: (RNAi) WBPaper00006395
- F35C8.8: (allele) WBPaper00032209
- attf-6: (RNAi) WBPaper00006395; (RNAi) WBPaper00027214
- hmgs-1: (RNAi) WBPaper00005654; (RNAi) WBPaper00006395
- pry-1: (allele) WBPaper00003383; (RNAi) WBPaper00028984
- vha-4: (RNAi) WBPaper00005654
- sax-3: (RNAi) WBPaper00005654
- ZK688.9: (RNAi) WBPaper00005654
- unc-95 (LIM domain-containing protein unc-95): (RNAi) WBPaper00006395; (RNAi) WBPaper00028984; (RNAi) WBPaper00040284
- his-26: (RNAi) WBPaper00006395
- fnta-1: (RNAi) WBPaper00006395; (RNAi) WBPaper00029258
- col-92: (RNAi) WBPaper00006395
- ufd-1: (RNAi) WBPaper00005654; (RNAi) WBPaper00006395
- emb-11: (allele) WB:WBVar00145353
- str-240: (RNAi) WBPaper00005654
- unc-90: (allele) WBPaper00002305
- chs-2 (Chitin synthase chs-2;chitin synthase): (RNAi) WBPaper00005654
- mlc-2: (RNAi) WBPaper00006395; (RNAi) WBPaper00026635
- bicd-1: (RNAi) WBPaper00006395
- spcs-1: (RNAi) WBPaper00006395
- pat-3: (RNAi) WBPaper00005654
- ekl-4: (RNAi) WBPaper00006395
- xbp-1: (allele) WBPaper00032443; (RNAi) WBPaper00027214
- pcyt-1: (RNAi) WBPaper00006395
- C04B4.2: (RNAi) WBPaper00027214
- sri-61: (RNAi) WBPaper00027214
- vps-34: (RNAi) WBPaper00006395
- srh-291: (RNAi) WBPaper00026635
- gex-3 (Membrane-associated protein gex-3): (allele) WBPaper00032090; (RNAi) WBPaper00005654; (RNAi) WBPaper00006395
- T18D3.6: (RNAi) WBPaper00027214
- jph-1: (RNAi) WBPaper00006395
- sfa-1: (RNAi) WBPaper00029258
- prpf-4: (RNAi) WBPaper00006395; (RNAi) WBPaper00029258
- pnp-1: (RNAi) WBPaper00005654
- eif-1: (RNAi) WBPaper00005654
- C32D5.12: (RNAi) WBPaper00005654; (RNAi) WBPaper00006395
- ina-1 (Integrin alpha ina-1): (allele) WBPaper00002978; (RNAi) WBPaper00006395
- sdc-2: (RNAi) WBPaper00005654; (RNAi) WBPaper00006395
- lin-39: (RNAi) WBPaper00006395
- rhgf-1: (RNAi) WBPaper00006266
- ccnk-1: (RNAi) WBPaper00006395
- ubc-9: (RNAi) WBPaper00006395
- Y52B11B.1: (RNAi) WBPaper00027214
- F53G12.18: (RNAi) WBPaper00004841
- his-66: (RNAi) WBPaper00006395
- epc-1: (RNAi) WBPaper00006395
- gtnt-12 (Glycosyltransferase family 92 protein): (RNAi) WBPaper00006395
- ego-3: (allele) WB:WBVar00094614
- prmt-1: (RNAi) WBPaper00006395
- cua-1: (RNAi) WBPaper00005654; (RNAi) WBPaper00006395; (RNAi) WBPaper00028984
- his-43: (RNAi) WBPaper00006395
- his-14: (RNAi) WBPaper00006395
- nhr-67: (allele) WBPaper00039839; (RNAi) WBPaper00006395
- kin-20: (RNAi) WBPaper00026635
- smg-8: (RNAi) WBPaper00037111
- smn-1: (allele) WBPaper00032235; (RNAi) WBPaper00006395; (RNAi) WBPaper00024497; 2 more
- src-1: (RNAi) WBPaper00026685
- lin-31: (RNAi) WBPaper00028381
- pho-1: (RNAi) WBPaper00061889
- eif-4A3: (RNAi) WBPaper00029258
- cyb-2.2: (RNAi) WBPaper00006395
- trap-4: (RNAi) WBPaper00006395
- nkb-1 (Sodium/potassium-transporting ATPase subunit beta-1): (RNAi) WBPaper00004402; (RNAi) WBPaper00006395
- mogs-1: (RNAi) WBPaper00006395
- psf-1: (RNAi) WBPaper00005654
- lsy-12: (allele) WBPaper00030973; (RNAi) WBPaper00006395
- exc-5: (RNAi) WBPaper00006395
- abce-1: (RNAi) WBPaper00006395
- sli-1 (E3 ubiquitin-protein ligase CBL): (RNAi) WBPaper00046120
- noah-2: (RNAi) WBPaper00006395
- grd-13: (RNAi) WBPaper00026841
- rbm-22: (RNAi) WBPaper00029258
- col-167: (RNAi) WBPaper00006395
- pat-6: (RNAi) WBPaper00005654; (RNAi) WBPaper00046120
- C07D8.6 (NADP-dependent oxidoreductase domain-containing protein): (RNAi) WBPaper00024345
- pfn-1: (RNAi) WBPaper00006395; (RNAi) WBPaper00046120
- rol-6: (allele) WBPaper00051549; (RNAi) WBPaper00040284
- unc-61: (allele) WBPaper00000031; (RNAi) WBPaper00024200; (RNAi) WBPaper00040284
- D2096.14: (RNAi) WBPaper00006395
- col-93: (RNAi) WBPaper00006395
- unc-94: (allele) WBPaper00032351
- F23F1.5: (RNAi) WBPaper00006395
- dnj-1: (RNAi) WBPaper00006395
- F56B3.4: (RNAi) WBPaper00006395
- unc-128: (allele) WB:WBVar00241545
- sec-12: (RNAi) WBPaper00006395
- unc-18: (allele) WBPaper00000031; (allele) WBPaper00032378; (allele) WBPaper00059359; 2 more
- uba-2: (RNAi) WBPaper00006395
- daf-2: (allele) WBPaper00029116; (RNAi) WBPaper00006153
- rnr-1: (RNAi) WBPaper00029258
- pole-2: (RNAi) WBPaper00006395
- egl-13: (RNAi) WBPaper00040284
- B0395.3 (Choline/carnitine acyltransferase domain-containing protein): (RNAi) WBPaper00005654
- sre-6: (RNAi) WBPaper00005654
- C03H5.10: (RNAi) WBPaper00004402
- hsp-1: (RNAi) WBPaper00026635; (RNAi) WBPaper00027214; (RNAi) WBPaper00046852
- npr-34: (RNAi) WBPaper00024497
- T04C9.3: (RNAi) WBPaper00027214
- hda-4: (RNAi) WBPaper00006395
- ham-3: (RNAi) WBPaper00006395
- cyp-23A1: (RNAi) WBPaper00027214
- dmd-5: (RNAi) WBPaper00006395
- K05C4.2: (RNAi) WBPaper00004402
- ehs-1: (allele) WBPaper00031112; (RNAi) WBPaper00004812
- unc-14: (RNAi) WBPaper00006395; (RNAi) WBPaper00040284
- adss-1: (RNAi) WBPaper00005654; (RNAi) WBPaper00006395
- dpl-1: (RNAi) WBPaper00005599; (RNAi) WBPaper00004635
- crt-1: (RNAi) WBPaper00005654; (RNAi) WBPaper00049933
- clsp-1: (RNAi) WBPaper00029258
- F22D6.16: (RNAi) WBPaper00029258
- unc-13: (allele) WB:WBVar00241694; (RNAi) WBPaper00040284
- eif-1.A: (RNAi) WBPaper00005654
- pas-4: (RNAi) WBPaper00006395
- mca-2: (RNAi) WBPaper00006395; (RNAi) WBPaper00026635
- sem-5: (RNAi) WBPaper00006395
- sds-22 (Protein phosphatase 1 regulatory subunit SDS22 homolog): (RNAi) WBPaper00006395
- F35H10.5 (Centromere protein X): (RNAi) WBPaper00006395
- anr-22: (RNAi) WBPaper00036429
- pfd-6: (RNAi) WBPaper00004402; (RNAi) WBPaper00006395
- ref-1: (RNAi) WBPaper00006395
- dad-1: (RNAi) WBPaper00006395
- unc-9: (allele) WBPaper00000031; (allele) WBPaper00000958
- stt-3: (RNAi) WBPaper00006395
- hsf-1: (RNAi) WBPaper00006395; (RNAi) WBPaper00027214
- cri-3: (RNAi) WBPaper00006395
- unc-82: (RNAi) WBPaper00040284
- unc-23 (BAG domain-containing protein): (allele) WBPaper00000031; (allele) WB:WBVar00143119; (RNAi) WBPaper00005654; 3 more
- lin-4: (allele) WB:WBVar00088774; (allele) WB:WBVar00143592
- R10D12.10: (RNAi) WBPaper00006395
- tbcd-1 (Tubulin-specific chaperone D): (RNAi) WBPaper00006395
- ZC196.8: (RNAi) WBPaper00006395
- sri-57: (RNAi) WBPaper00006395
- nstp-3: (RNAi) WBPaper00005654; (RNAi) WBPaper00006395; (RNAi) WBPaper00029258
- dre-1: (RNAi) WBPaper00024497
- vps-20: (RNAi) WBPaper00004402; (RNAi) WBPaper00006395
- his-40: (RNAi) WBPaper00006395
- sec-8: (RNAi) WBPaper00006395; (RNAi) WBPaper00029258
- mus-101: (RNAi) WBPaper00006395
- inx-3 (Innexin-3): (RNAi) WBPaper00006395
- mlc-1: (RNAi) WBPaper00006395
- aly-2: (RNAi) WBPaper00005960
- nstp-10: (RNAi) WBPaper00006395
- cdk-9 (putative cyclin-dependent kinase 9): (RNAi) WBPaper00006395
- hda-2: (RNAi) WBPaper00029258
- cye-1: (allele) WBPaper00004382; (allele) WB:WBVar00146530
- tfg-1: (RNAi) WBPaper00004402; (RNAi) WBPaper00006395
- gtf-2H2C: (RNAi) WBPaper00005654; (RNAi) WBPaper00006395
- cyp-33C12: (RNAi) WBPaper00005654; (RNAi) WBPaper00005487; (RNAi) WBPaper00040284
- mrpl-4: (RNAi) WBPaper00024497
- snb-1: (RNAi) WBPaper00006395
- ctps-1: (RNAi) WBPaper00006395
- ehbp-1: (RNAi) WBPaper00006395
- pax-3 (Paired box protein 3 homolog): (RNAi) WBPaper00005654; (RNAi) WBPaper00006395
- ddx-15: (RNAi) WBPaper00005654; (RNAi) WBPaper00029258
- pdi-2: (RNAi) WBPaper00005654; (RNAi) WBPaper00006395
- ZK1127.4: (RNAi) WBPaper00005599
- rnh-1.0: (RNAi) WBPaper00006395
- hbl-1: (RNAi) WBPaper00006395; (RNAi) WBPaper00003392
- thoc-2: (RNAi) WBPaper00006395
- sup-10: (allele) WBPaper00002305
- ipgm-1: (RNAi) WBPaper00004402
- F13B12.1 (IWS1-like protein): (RNAi) WBPaper00026635
- exc-6: (RNAi) WBPaper00006395
- C50E3.15: (RNAi) WBPaper00027214
- lmn-1: (RNAi) WBPaper00006395
- C02C6.16: (allele) WBPaper00030848
- enpl-1: (RNAi) WBPaper00006395
- snr-4: (RNAi) WBPaper00006395
- unc-69: (allele) WBPaper00000031
- sym-4: (RNAi) WBPaper00006395
- cest-13: (RNAi) WBPaper00027214
- unc-96: (RNAi) WBPaper00027703
- end-1: (RNAi) WBPaper00029258
- rab-1: (RNAi) WBPaper00006395
- sdz-30: (RNAi) WBPaper00006395
- sams-3: (RNAi) WBPaper00006395
- apc-10: (RNAi) WBPaper00029258
- mom-5: (RNAi) WBPaper00004402; (RNAi) WBPaper00006395; (RNAi) WBPaper00041124
- unc-122: (RNAi) WBPaper00040284
- C16A11.4: (RNAi) WBPaper00005599; (RNAi) WBPaper00005654; (RNAi) WBPaper00036429
- unc-70: (allele) WBPaper00000031; (allele) WBPaper00001474; (allele) WB:WBVar00242019; 6 more
- sys-1: (RNAi) WBPaper00006395
- ndc-80: (RNAi) WBPaper00005654
- aex-5: (RNAi) WBPaper00026635
- lin-44: (RNAi) WBPaper00027214
- prp-31: (RNAi) WBPaper00029258
- aars-2: (RNAi) WBPaper00006395
- knl-3: (RNAi) WBPaper00005654; (RNAi) WBPaper00006395
- unc-47: (allele) WBPaper00000031; (RNAi) WBPaper00005654; (RNAi) WBPaper00040284
- lin-42: (RNAi) WBPaper00006395
- hsp-3: (RNAi) WBPaper00026635
- F56F11.4: (RNAi) WBPaper00029258
- acr-16: (RNAi) WBPaper00025245
- pcdr-1: (RNAi) WBPaper00006132
- nsf-1: (allele) WB:WBVar00251126
- sqv-2: (RNAi) WBPaper00026630
- emb-8: (RNAi) WBPaper00006395
- bcl-11: (RNAi) WBPaper00006395
- orc-5: (RNAi) WBPaper00005654
- cpl-1 (Cathepsin L-like): (RNAi) WBPaper00006395
- nhr-49: (RNAi) WBPaper00006395
- ZK632.2 (uncharacterized protein): (RNAi) WBPaper00006395
- acr-14: (RNAi) WBPaper00027214
- W03C9.5: (RNAi) WBPaper00006395
- fbf-2: (RNAi) WBPaper00006395; (RNAi) WBPaper00036429
- Y48B6A.13: (RNAi) WBPaper00005654
- ulp-2: (RNAi) WBPaper00005654
- dnj-8: (RNAi) WBPaper00006395
- clu-1: (allele) WB:WBVar00323184; (allele) WB:WBVar00323185
- ptr-20: (RNAi) WBPaper00026841
- puf-9: (RNAi) WBPaper00005654
- wrt-7 (Warthog protein 1): (RNAi) WBPaper00026841
- grd-5: (RNAi) WBPaper00026841
- ddx-23: (RNAi) WBPaper00029258
- pfs-2: (RNAi) WBPaper00024497
- sars-1: (RNAi) WBPaper00006395
- cdc-48.1: (RNAi) WBPaper00026635; (RNAi) WBPaper00029196
- acr-10: (RNAi) WBPaper00005654
- tin-9.1 (Mitochondrial import inner membrane translocase subunit Tim9): (RNAi) WBPaper00024877
- lsm-4: (RNAi) WBPaper00006395; (RNAi) WBPaper00029258
- soap-1: (RNAi) WBPaper00005654
- erfa-1: (RNAi) WBPaper00006395; (RNAi) WBPaper00024497
- Y62E10A.23: (RNAi) WBPaper00006395
- dhcr-7: (RNAi) WBPaper00006395
- cfim-1: (RNAi) WBPaper00029258
- C06A1.3: (RNAi) WBPaper00029258
- col-139: (RNAi) WBPaper00006395
- B0511.18: (RNAi) WBPaper00027214
- hlh-1: (allele) WBPaper00025190; (RNAi) WBPaper00006395
- gsto-1: (RNAi) WBPaper00006395
- C30G4.2: (RNAi) WBPaper00027214
- klf-2 (Kruppel-like factor 2): (RNAi) WBPaper00027214
- hgrs-1: (RNAi) WBPaper00005654; (RNAi) WBPaper00006395; (RNAi) WBPaper00027214
- K01A6.4: (RNAi) WBPaper00006395
- ccr-4: (RNAi) WBPaper00026635
- clec-64: (RNAi) WBPaper00005654
- dpy-11: (RNAi) WBPaper00005654
- ZK1240.1: (RNAi) WBPaper00006395
- mua-3: (RNAi) WBPaper00004403; (RNAi) WBPaper00006395
- ints-2: (RNAi) WBPaper00024497
- imb-2: (RNAi) WBPaper00006395
- T20D3.6: (RNAi) WBPaper00027214
- grd-9 (Ground-like domain-containing protein): (RNAi) WBPaper00026841
- moc-5: (RNAi) WBPaper00006395
- nath-10: (RNAi) WBPaper00004402; (RNAi) WBPaper00036429
- iff-2: (RNAi) WBPaper00006395
- usp-50: (RNAi) WBPaper00005654; (RNAi) WBPaper00006395
- rps-26: (RNAi) WBPaper00004402
- T24B8.7: (RNAi) WBPaper00005654; (RNAi) WBPaper00006395
- aptf-3: (RNAi) WBPaper00005599
- grk-2: (allele) WBPaper00064927
- ints-8: (RNAi) WBPaper00006395
- clhm-1: (allele) WBPaper00043972
- mig-14: (allele) WBPaper00002870
- unc-104: (allele) WBPaper00040335; (RNAi) WBPaper00005654; (RNAi) WBPaper00040284
- act-3: (RNAi) WBPaper00024200
- K08D12.3 (CCHC-type domain-containing protein): (RNAi) WBPaper00006395
- gakh-1: (RNAi) WBPaper00006395
- sams-1: (RNAi) WBPaper00005654; (RNAi) WBPaper00006395
- dcn-1: (RNAi) WBPaper00006395; (RNAi) WBPaper00029258
- csn-4: (RNAi) WBPaper00006395
- mca-1: (RNAi) WBPaper00006395
- egl-15 (Myoblast growth factor receptor egl-15;receptor protein-tyrosine kinase): (RNAi) WBPaper00006395
- ptc-3: (RNAi) WBPaper00005654; (RNAi) WBPaper00006395
- emb-17: (allele) WB:WBVar00145360
- epg-5: (RNAi) WBPaper00005654
- polq-1: (allele) WBPaper00002978
- zmp-2: (RNAi) WBPaper00006395
- hmp-2: (RNAi) WBPaper00004402; (RNAi) WBPaper00024200
- gon-1: (RNAi) WBPaper00006395
- syc-3: (allele) WBPaper00002978
- kin-18 (Serine/threonine-protein kinase SULU): (RNAi) WBPaper00027214
- cam-2: (allele) WBPaper00002978
- C27F2.10: (RNAi) WBPaper00006395
- ptr-21: (RNAi) WBPaper00026841
- rbm-34: (RNAi) WBPaper00029258
- apa-2: (RNAi) WBPaper00005654; (RNAi) WBPaper00006395
- ints-5: (RNAi) WBPaper00006395
- str-161: (RNAi) WBPaper00006395
- unc-38: (allele) WBPaper00000031; (allele) WBPaper00000484; (allele) WB:WBVar00249015; 1 more
- gut-2: (RNAi) WBPaper00006395
- C25D7.19: (allele) WBPaper00001105
- unc-57: (allele) WBPaper00000031
- F54F2.7 (uncharacterized protein): (RNAi) WBPaper00006395
- sox-2: (RNAi) WBPaper00005654; (RNAi) WBPaper00006395
- act-1 (Actin-1): (RNAi) WBPaper00024200
- let-653: (RNAi) WBPaper00005654; (RNAi) WBPaper00006395
- dli-1: (RNAi) WBPaper00006395
- tni-3: (RNAi) WBPaper00025009
- unc-43: (allele) WBPaper00000031; (allele) WBPaper00002305; (allele) WBPaper00003760; 1 more
- lev-1: (allele) WBPaper00000484; (allele) WBPaper00035548
- unc-78: (RNAi) WBPaper00005654; (RNAi) WBPaper00004883; (RNAi) WBPaper00040284
- fat-6: (RNAi) WBPaper00006395
- npp-3: (RNAi) WBPaper00005654
- vab-23: (RNAi) WBPaper00005654
- unc-120: (allele) WBPaper00025190; (RNAi) WBPaper00004402; (RNAi) WBPaper00029258; 2 more
- rfth-1: (RNAi) WBPaper00006395
- rfc-3: (RNAi) WBPaper00006395
- C36B1.14: (RNAi) WBPaper00006395
- pigb-1: (RNAi) WBPaper00005654
- cyp-42A1: (RNAi) WBPaper00005654; (RNAi) WBPaper00006395; (RNAi) WBPaper00029258
- utx-1 (JmjC domain-containing protein): (RNAi) WBPaper00006395
